Organism: Homo sapiens
Source: Harmonizome dataset GO Molecular Function Annotations 2023
Set type: molecular function
Association: gene-molecular function associations from curated gene annotations
Measurement: association by literature curation

Genes (212):
TSC2, ARRB1, ERRFI1, ARHGAP9, ARHGAP40, AGAP3, TBC1D15, RANGAP1, PGAM5, RAB3GAP1, RALGAPB, ARHGAP23, RGS5, TBC1D3H, TBC1D4, LLGL2, GIT2, TBC1D16, ARHGAP42, ECT2, RACGAP1, SOS1, TBC1D10A, RANBP3, TBC1D21,
SIPA1L1, PLCB1, ARHGAP11B, RANBP1, ARHGAP24, TBC1D3C, IQGAP2, WNT11, ELMOD1, ARHGAP31, ADGRB3, TBC1D20, TBC1D14, ASAP2, FLCN, ARHGAP35, RGPD4, SGSM3, RALBP1, ARHGAP44, THY1, TBC1D3F, ARHGAP15, ADAP1, AGAP9,
STXBP5L, JUN, IQGAP1, RGS6, ARFGEF1, ASAP3, ARHGAP32, DEPDC5, TBC1D9B, FAM13A, EVI5L, BNIP2, ARHGAP20, ALS2, ARAP3, TBC1D22A, ABR, NPRL2, BCR, RGS1, ELMOD3, RGS20, RGS8, NPRL3, HACD3,
DYNLL1, TBC1D22B, AGAP7P, USP6NL, TAGAP, ARFGAP2, RASGRP3, ARHGAP6, RABGAP1L, TBC1D9, AGAP11, SYDE2, ARHGAP22, SIPA1, ARHGAP4, LRRK2, STARD13, TBC1D2, DOCK1, TBCK, TBC1D3K, ARHGAP33, ARHGAP30, OCRL, RGS3,
ARHGAP17, PREX2, TBC1D10C, PREX1, TBC1D17, ARHGAP8, RGPD5, RGS10, ARAP2, SRGAP1, RASA4, RANBP3L, STARD8, ARHGAP25, RABGAP1, ARHGAP45, GRTP1, HTR2B, EVI5, RAP1GAP, SEC23A, TBC1D5, LOC102723859, TBC1D2B, AGAP1,
ARHGAP39, AGAP5, TBC1D10B, ARHGAP18, TBC1D3B, MYO9A, RP2, UNC45A, PREB, ADAP2, STXBP5, NF1, TBC1D1, RGS9, RALGAPA2, ACAP2, SEC23B, ARHGAP11A, ARFGAP3, SGSM1, RAPGEF2, ARHGAP28, TBC1D8B, ARHGAP27, ARAP1,
RGPD1, TBC1D26, PLXNB1, LARS1, ARHGAP19, ARHGAP5, RGS7, RGPD3, FAM13B, VAV3, TBC1D25, OPHN1, TBC1D7, ELMOD2, AGAP6, RASA1, TBC1D30, RANBP2, DNM1L, GNAQ, ARHGEF6, LLGL1, TBCD, ARHGAP1, RGS11,
RGS16, RAP1GAP2, MTSS2, MYO9B, AGAP4, GMIP, RALGAPA1, TBC1D12, CDC42EP2, SYDE1, ASAP1, BRD8, AGAP2, IQGAP3, ARHGAP26, SRGAP3, RGS14, SH3BP1, ARHGEF10L, CHN1, SIPA1L2, SIPA1L3, CHN2, RGS2, NELL1,
ALDH1A1, TBC1D8, RGS12, SGSM2, ARHGAP29, TBC1D13, GNB5, ARHGAP21, NCKAP1L, GIT1, RGPD8, GARNL3

Gene list: GTPase activator activity
Increases the activity of a GTPase, an enzyme that catalyzes the hydrolysis of GTP. (Gene Ontology, GO_0005096)
Link: http://amigo.geneontology.org/amigo/term/GO:0005096
